Organism: Homo sapiens
Source: Enrichr library Jensen COMPARTMENTS
Set type: proteins located in a subcellular compartment
Resource: http://compartments.jensenlab.org/

Genes (80):
FYCO1, RAB24, SNAP29, ATG16L2, MAP1LC3A, TM9SF1, ENTPD4, ATG14, TMEM230, CLN3, TBC1D5, MAP1LC3B, IRGM, RAB7A, GABARAPL1, LRRK2, VMP1, SRPX, E9PJC4, PEG3, TECPR1, ATG9A, PIP4K2B, AMBRA1, HTT,
TICAM1, TBC1D12, PIK3C3, SH3GLB1, ORAI1, TP53INP2, RPN2, WASH6P, RAB12, DAPK2, OSBPL7, TRIM21, VTI1A, BECN1, GABARAP, ZFYVE1, VPS16, MEFV, MAP1LC3C, VPS33A, CALCOCO2, PIK3R4, RAB23, ATG16L1, VPS18,
HAP1, TBC1D25, ATG5, OPTN, WIPI1, MAP1LC3B2, ILRUN, FTL, UBQLN4, TMEM74, PIP4K2C, GABARAPL2, UBQLN1, WDFY3, TP53INP1, ATP13A2, TBC1D17, ULK1, UBQLN2, IL1B, FTH1, NRBF2, C9orf72, PIP4K2A, NCOA4,
NBR1, STX17, GABARAPL3, TBC1D14, SQSTM1

Gene list: Autophagosome
